Organism: Canis lupus familiaris
Source: Gene Ontology annotations
Aspect: biological process
Evidence codes: IEA electronic annotation

Genes annotated directly (1):
- SIX4 (SIX homeobox 4): involved in, IEA

GO term: myotome development
The progression of the myotome over time, from its formation to the mature structure. The myotome is the portion of the somite that will give rise to muscle.
Identifier: GO:0061055
Parent terms: is a animal gross anatomical part developmental process; part of somite development
